GO term: integrin alpha6-beta1 complex
Species: Mus musculus
Database: Gene Ontology annotations
Description: An integrin complex that comprises one alpha6 subunit and one beta1 subunit.
Identifier: GO:0034675
Synonyms: alpha6-beta1 integrin complex; VLA-6 complex
Parent terms: is a integrin complex
Aspect: cellular component
Evidence codes: IBA biological aspect of ancestor; IEA electronic annotation; ISO sequence orthology

Genes annotated directly (2):
- Itga6 (integrin alpha 6): part of, IBA; IEA; ISO
- Itgb1 (integrin beta 1 (fibronectin receptor beta)): part of, IEA; ISO
